Organism: Homo sapiens
Source: Harmonizome dataset GO Biological Process Annotations 2023
Set type: biological process
Association: gene-biological process associations from curated gene annotations
Measurement: association by literature curation

Genes (20):
- GYG1 (glycogenin 1)
- UGP2 (UDP-glucose pyrophosphorylase 2)
- AGL (amylo-alpha-1,6-glucosidase and 4-alpha-glucanotransferase)
- PER2 (period circadian regulator 2)
- GYS1 (glycogen synthase 1)
- G6PC1 (glucose-6-phosphatase catalytic subunit 1)
- GAA (alpha glucosidase)
- GYS2 (glycogen synthase 2)
- PYGL (glycogen phosphorylase L)
- PHKG2 (phosphorylase kinase catalytic subunit gamma 2)
- PPP1R3C (protein phosphatase 1 regulatory subunit 3C)
- PYGB (glycogen phosphorylase B)
- STBD1 (starch binding domain 1)
- NHLRC1 (NHL repeat containing E3 ubiquitin protein ligase 1)
- PRKAG2 (protein kinase AMP-activated non-catalytic subunit gamma 2)
- GBE1 (1,4-alpha-glucan branching enzyme 1)
- NR1D1 (nuclear receptor subfamily 1 group D member 1)
- PYGM (glycogen phosphorylase, muscle associated)
- GYG2 (glycogenin 2)
- GSK3B (glycogen synthase kinase 3 beta)

Set: glycogen metabolic process
The chemical reactions and pathways involving glycogen, a polydisperse, highly branched glucan composed of chains of D-glucose residues in alpha-(1->4) glycosidic linkage, joined together by alpha-(1->6) glycosidic linkages. (Gene Ontology, GO_0005977)
Link: http://amigo.geneontology.org/amigo/term/GO_0005977
